# hydroxypyruvate reductase [NAD(P)H] activity

Organism: Xenopus tropicalis
Source: Gene Ontology annotations
Aspect: molecular function
Evidence codes: IBA biological aspect of ancestor

Catalysis of the reaction: (R)-glycerate + NAD(P)+ = 3-hydroxypyruvate + NAD(P)H + H+.

Genes annotated directly (1):
- LOC100498522 (probable 2-ketogluconate reductase): enables, IBA

Further genes annotated to more specific terms (3):
grhpr.2, LOC594879, grhpr

Identifier: GO:0016618
Parent terms: is a oxidoreductase activity, acting on the CH-OH group of donors, NAD or NADP as acceptor
Child terms with annotated genes: hydroxypyruvate reductase (NADH) activity (3)
